Transcription factor: ZNF705D (zinc finger protein 705D)
Species: Homo sapiens
Database: ChEA3 tissue library, cervix
Content: genes co-expressed with the factor in samples of this tissue

Co-expressed genes (300):
DASS-161H22.6 CCT7P2 CBLN1 HMGB3P18 NKAIN1P1 ENTREP2 DRD5P2 LRRC53 RP11-165D20.1 OR8A1 LIN28B RP11-763B22.7 USP44 CH17-13I23.1 KAAG1 BEND4 RP11-81H14.4 LDHBP3 RP11-129H15.1 ACTG1P22 AC092013.1 IGHV2OR16-5 ZNF280A OTOL1 GPC3
GAP43 TMEM179 NALF2 CAMKV RNASEH1P1 RP11-510P12.1 TBC1D3P1 CES5AP1 GPC4 CA8 HOXD1 AC133551.1 TMEM88 TP53TG3F RAB39B SOX8 DUX4L19 ELOCP18 FAM90A7 RP5-1033K19.2 RP11-191H23.1 RP11-47A17.2 SOX2 MKNK2P1 RP11-404K5.1
RP5-961K14.1 DCDC2 CLUHP5 NLRP4 GS1-600G8.4 AC243734.1 RGS4 MAGEA4 NF1P8 SRXN1 RP11-15H7.2 GRID2 NR5A2 KLHDC8A ANKRD1 CLUHP4 NF1P10 GABRD TMEM183AP1 HMX1 XXBAC-BPG32J3.22 UBC TP53TG3C MED15P8 ATXN3L
RP11-364B14.3 SPMIP2 AC104073.1 SEMA3D MMRN1 SLC8A2 GATA4 KIF1A KIF5A HSPA1B GLDC NPPC SPRY1 CARD18 KISS1R DEFB134 RP11-536C10.17 SYT3 MAGEA10 RPE65 OLIG2 TOX KCNH2 RP11-436H11.1 DNAJB1
CT476828.21 CT476828.5 HMOX1 MRPS36P5 ISYNA1 DRD5 TP53TG3B CACNA2D2 PALM3 MEIOB MLLT10P2 CUX2 RP11-261B23.1 ADGRG6 ZNF705CP CDRT15P10 SNCB ZSCAN1 TP53TG3GP CCDC63 CYP1D1P PPP1R1A SYN1 MAGEA5P CYP26A1
MAGEA9B PAX2 SCAMP5 TUBB4A PRRT4 AC079987.2 PHF21B RP11-432M8.17 LY6G6F UQCRFS1P3 KCNQ2 NKX2-5 CLIC4P3 GJA3 MAB21L2 OR2H5P MAGEA2 KIF5C SCGB3A2 MAGEC1 SCG2 PHLPP1 ERBB4 TINAG PIANP
PPM1E UGT2B27P PRR36 MAP3K14 AC009477.7 CTD-2319I12.9 GNAQP1 HCRTR2 SUMO1P1 NF1P7 CH507-236L23.2 CH507-338C24.2 HTR6 RP11-655G22.2 PM20D1 TRIM48 ABCB10P3 CACNG7 TUBB2B C2orf69P1 RNASEH1P2 EFNB3 HBQ1 HHIP DPP3P2
ZNF705G CHRNA4 PCSK1N TGIF2LX IGLON5 PRAMEF7 LRRC3B NEBL NKAIN1 CTNNA3 FAM169A RP1-186E20.1 PANX3 TRIML1 RP11-178C3.8 ERHP2 NMS PDZD4 TATDN2P3 FTLP13 RP11-746M1.2 CDH18 ARL4A REEP2 SP3P
PNMA8A MYOZ2 OTX2 DSCR4 GTSF1 ACTL6B CFAP77 GNAT3 DRD5P1 FBLL1 ATP5PBP7 VAX1 KCNC3 LINGO1 AC136612.1 C2orf72 TIMCCP1 CITED1 CNN2 BTG4 POM121L2 COL26A1 MLIP SLC32A1 RAB6B
DDX11L16 APBB2 PARP1P2 TCF15 RP11-310K10.1 NR2E1 HSPA1A UCHL1 RP11-1134I14.4 PDE4DIPP1 PARD6A RP11-673C5.1 VAX2 SEMA3E RARRES2P6 OR8Q1P CCDC92B NCOR1P3 RP11-704M14.2 PALD1 ADGRB1 CTB-14A14.2 RPSAP12 RAPGEF2 SOCS5P5
HOXC8 DPYSL5 RP11-432M8.12 AF146191.6 CRMP1 SLC25A5P7 ZNF849P DLGAP3 MGAT3 DDX43P3 CNGA4 MYOD1 RSPH14 GAGE10 COL11A1 BARX2 RP11-536C10.20 HERC2P11 ZFP69B CH17-13I23.2 AKAP6 NID1 ERICH5 PAX3 CCDC106
HSPA8 CEND1 NPAS1 DUX4L9 C1orf115 MED12L TRIM49C FOXO1B OR2H2 OLFM3 DKKL1 RAP1B CTB-127M13.1 RNF128 RP11-554D14.2 DIRAS1 CHCHD2P9 FERD3L RP11-641C17.2 SOSTDC1 ATP1A3 KLF14 TDRP SMIM17 GPR3
